Organism: Homo sapiens
Source: Enrichr library PFOCR Pathways 2023
Set type: genes read from a pathway figure of a published paper
Resource: https://pfocr.wikipathways.org/

Genes (16):
- APC (APC regulator of Wnt signaling pathway)
- AXIN1 (axin 1)
- AXIN2 (axin 2)
- ENO1 (enolase 1)
- ENO1B
- GSK3B (glycogen synthase kinase 3 beta)
- HOMER3 (homer scaffold protein 3)
- JUN (Jun proto-oncogene, AP-1 transcription factor subunit)
- LATS1 (large tumor suppressor kinase 1)
- LATS2 (large tumor suppressor kinase 2)
- MST1 (macrophage stimulating 1)
- SAV1 (salvador family WW domain containing protein 1)
- TAFAZZIN (tafazzin, phospholipid-lysophospholipid transacylase)
- TNIK (TRAF2 and NCK interacting kinase)
- WBP2 (WW domain binding protein 2)
- WNT3A (Wnt family member 3A)

Set: PMC7286818 F2
Study: PMC7286818
